SLAMF8 (Homo sapiens): relations recorded in curated interaction databases

SLAMF8 interacts with EMP3 (IntAct/BioGRID) [PMID 32296183]; FBP1 (IntAct/BioGRID) [PMID 28514442]; GPD1L (BioGRID) [PMID 33961781]; HBD (BioGRID) [PMID 33961781]; HLA-F (BioGRID) [PMID 33961781]; ITFG1 (BioGRID) [PMID 33961781]; LRFN1 (BioGRID) [PMID 33961781]; NINJ2 (IntAct/BioGRID) [PMID 32296183]; PVR (BioGRID) [PMID 33961781]; SAMM50 (BioGRID) [PMID 33961781]; TNFSF9 (BioGRID) [PMID 33961781]; ULBP2 (BioGRID) [PMID 33961781]; ULBP3 (BioGRID) [PMID 33961781].